Organism: Homo sapiens
Source: Harmonizome dataset GO Biological Process Annotations 2015
Set type: biological process

Genes (4):
CCL19, CCR7, F2RL1, PRTN3

Gene set: mature conventional dendritic cell differentiation
The process in which antigen-activated dendritic cells acquire the specialized features of a mature conventional dendritic cell. Mature conventional dendritic cells upregulate the surface expression of MHC molecules, chemokine receptors and adhesion molecules, and increase the number of dendrites (cytoplasmic protrusions) in preparation for migration to lymphoid organs where they present antigen to T cells. (Gene Ontology, GO_0097029)
Link: http://amigo.geneontology.org/amigo/term/GO:0097029
